Organism: Xenopus tropicalis
Source: Alliance of Genome Resources disease annotations
Evidence codes: IEA electronic annotation

Associated genes (1):
- nsmce3 (NSE3 homolog, SMC5-SMC6 complex component): implicated via orthology, IEA based on MAGED2 (Hsa)

Disease: Bartter disease type 5
A Bartter disease that has material basis in mutation in the MAGED2 gene on chromosome Xp11.
Identifier: DOID:0110147
Synonyms: BARTS5; Bartter syndrome, type 5, antenatal, transient; MAGED2-RELATED CONDITION; transient antenatal Bartter syndrome-5
Parent terms: is a Bartter disease
